Gene set: cellular lipid catabolic process (GO:0044242)
Species: Caenorhabditis elegans
Database: WormEnrichr library GO Biological Process AutoRIF Predicted zscore
Set type: genes predicted for the term from their co-expression with genes already linked to it

Genes (200):
rege-1, lfe-2, acl-12, ras-1, swt-1, tps-1, hif-1, catp-7, soc-2, hir-1, ceh-18, Y43E12A.2, T23F2.2, ptr-8, gei-1, clh-1, mbl-1, npr-28, nhx-4, lin-59, kcc-2, T12A7.2, unc-103, nep-11, tre-4,
aex-3, sma-9, Y70G10A.3, tmem-184, sem-4, snf-3, R11F4.1, T19D12.6, dlk-1, ccg-1, C07E3.3, ncs-2, nrfl-1, gid-2, cest-26, hlh-11, eps-8, rskn-2, nhr-14, nep-2, tax-6, ZK121.2, pgp-3, hda-4, R07E3.1,
lin-14, Y47G6A.5, pqm-1, nhr-5, ipla-7, C14A4.12, pde-6, F47G3.1, mfsc-1, unc-73, unc-82, nhr-27, zfh-2, K03A11.5, glt-1, itx-1, lim-9, catp-1, ampd-1, dec-7, maph-1.1, ifo-1, lin-18, exc-7, ptr-13,
ace-2, C34F6.10, fshr-1, kin-29, F22E12.1, egl-44, pes-4, tom-1, unc-53, F13D2.1, unc-14, ifbp-1, klp-4, crim-1, tpa-1, clp-4, tps-2, daf-5, par-1, adt-2, pgp-11, nkb-3, adah-1, F32B5.6, C18B2.4,
bam-2, plc-2, tep-1, saeg-1, ZK470.2, F46G10.2, F41C3.2, gon-2, mrp-1, dyn-1, H10E21.5, egl-10, pat-12, jph-1, T19D12.2, klf-1, camt-1, B0303.11, kola-5, unc-43, unc-64, exc-5, zyx-1, mef-2, plc-1,
gpd-2, gcp-2.1, unc-13, mlk-1, bar-1, brp-1, lev-10, nfki-1, slo-2, egl-8, T01E8.1, tub-2, ges-1, pes-7, gpcp-1, hlh-30, smp-2, pry-1, gob-1, dct-6, ncr-1, mab-31, T13H5.1, gem-1, xbx-5,
fbxl-1, kin-1, maf-1, frpr-5, azin-1, pitp-1, sma-10, C44H9.5, unk-1, nhr-45, C27H5.2, abts-3, msi-1, egl-15, nhr-3, fdgt-1, kin-2, pod-2, deb-1, ncx-2, wdr-62, F32B5.7, zipt-2.1, cpna-1, acy-4,
F21D12.3, oac-46, lec-3, kola-2, F28C1.3, mgl-2, ZC190.4, unc-49, mth-1, ZK1290.13, ctl-2, gfrl-1, cah-3, K05F1.6, dnbp-1, pde-4, atgp-1, nhr-88, F55H12.3, acy-3, vhp-1, C26D10.6, frm-7, ist-1, acs-17
